# BAGL

Organism: Caenorhabditis elegans
Source: Alliance of Genome Resources curated wild-type expression

Neuron, ciliated ending in head, no supporting cells, associated with ILso

Genes expressed here (85):
- alr-1 (Homeobox ARX homolog alr-1): (L4 larva Ce, in situ reporter) PMID:32814896
- arcp-1 (ANK_REP_REGION domain-containing protein): (Nematoda Life Stage, in situ reporter) PMID:31757604
- arrd-4 (Arrestin C-terminal-like domain-containing protein): (Nematoda Life Stage, in situ reporter) PMID:33378642
- cah-2 (Putative carbonic anhydrase-like protein 2): (Nematoda Life Stage, in situ reporter) PMID:21435556
- ceh-100 (Homeobox domain-containing protein): (L4 larva Ce, expression assay) PMID:32814896
- ceh-21 (Homeobox protein ceh-21): (L4 larva Ce, in situ reporter) PMID:32814896
- ceh-23 (Homeobox protein ceh-23): (L4 larva Ce, expression assay) PMID:32814896
- ceh-30 (Homeobox protein ceh-30): (L4 larva Ce, in situ reporter) PMID:32814896
- ceh-37 (Homeobox domain-containing protein;Homeobox protein ceh-37): (L4 larva Ce, expression assay) PMID:32814896
- ceh-38 (Homeobox protein ceh-38;One cut domain family member): (L4 larva Ce, in situ reporter) PMID:32814896
- ceh-39 (Homeobox protein ceh-39): (L4 larva Ce, in situ reporter) PMID:32814896
- ceh-41 (Homeobox domain-containing protein): (L4 larva Ce, in situ reporter) PMID:32814896
- ceh-44 (Homeobox protein cut-like ceh-44): (L4 larva Ce, expression assay) PMID:32814896
- ceh-48 (One cut domain family member): (L4 larva Ce, in situ reporter) PMID:32814896
- ceh-54 (Homeobox domain-containing protein): (L4 larva Ce, in situ reporter) PMID:32814896
- ceh-58 (Homeobox domain-containing protein): (L4 larva Ce, expression assay) PMID:32814896
- ceh-74 (Homeobox domain-containing protein): (L4 larva Ce, in situ reporter) PMID:32814896
- ceh-82 (Homeobox domain-containing protein): (L4 larva Ce, in situ reporter) PMID:32814896
- ceh-88 (Homeobox domain-containing protein): (L4 larva Ce, in situ reporter) PMID:32814896
- ceh-89 (Homeodomain-only protein): (L4 larva Ce, expression assay) PMID:32814896
- csk-1 (Serine-threonine/tyrosine-protein kinase catalytic domain-containing protein;Tyrosine-protein kinase csk-1): (Nematoda Life Stage, in situ reporter) PMID:12527374
- dkf-2 (Serine/threonine-protein kinase dkf-2): (Nematoda Life Stage, in situ reporter) PMID:19671928
- dmd-9 (DM domain-containing protein): (L4 larva Ce, expression assay) PMID:36454093
- eat-20 (Abnormal pharyngeal pumping eat-20): (Nematoda Life Stage, in situ reporter) PMID:10655217
- eat-4 (Major facilitator superfamily (MFS) profile domain-containing protein;putative vesicular glutamate transporter eat-4): (Nematoda Life Stage, in situ reporter) PMID:33378642; (Nematoda Life Stage, in situ reporter) PMID:24243022
- egl-13 (HMG box domain-containing protein;Transcription factor egl-13): (Nematoda Life Stage, in situ reporter) PMID:23671427
- egl-2 (Potassium voltage-gated channel protein eag): (Nematoda Life Stage, in situ reporter) PMID:10559392
- egl-46 (Transcription factor egl-46): (L2 larva Ce, in situ reporter) PMID:25395666; (L3 larva Ce, in situ reporter) PMID:25395666
- ets-5 (ETS domain-containing protein;ETS domain-containing transcription factor ets-5): (Nematoda Life Stage, in situ reporter) PMID:30890567; (Nematoda Life Stage, in situ reporter) PMID:33184226; 2 more
- eya-1 (Protein phosphatase eya-1): (Nematoda Life Stage, in situ reporter) PMID:30890567
- flp-10 (FMRF-Like Peptide): (Nematoda Life Stage, in situ reporter) PMID:15236235
- flp-11 (SPLDEEDFAPESPLQ-amide): (Nematoda Life Stage, in situ reporter) PMID:15236235
- flp-12 (FMRF-Like Peptide): (Nematoda Life Stage, in situ reporter) PMID:15236235
- flp-13 (SPSAVPLIRF-amide): (Nematoda Life Stage, in situ reporter) PMID:33378642; (Nematoda Life Stage, in situ reporter) PMID:15236235; 1 more
- flp-17 (FMRF-Like Peptide): (Nematoda Life Stage, in situ reporter) PMID:15236235; (Nematoda Life Stage, in situ reporter) PMID:38545436
- flp-19 (WANQVRF-amide): (Nematoda Life Stage, in situ reporter) PMID:15236235
- frpr-16 (G-protein coupled receptors family 1 profile domain-containing protein): (Nematoda Life Stage, in situ reporter) PMID:34465863
- frpr-18 (FMRFamide peptide receptor frpr-18): (Nematoda Life Stage, in situ reporter) PMID:27585848
- gcy-31 (Soluble guanylate cyclase gcy-31;guanylate cyclase): (Nematoda Life Stage, in situ reporter) PMID:21954162; (Nematoda Life Stage, in situ reporter) PMID:19323996
- gcy-33 (Soluble guanylate cyclase gcy-33;guanylate cyclase): (Nematoda Life Stage, in situ reporter) PMID:18524955; (Nematoda Life Stage, in situ reporter) PMID:19323996; 2 more
- gcy-9 (Receptor-type guanylate cyclase gcy-9): (Nematoda Life Stage, in situ reporter) PMID:21954162
- glb-34 (Globin domain-containing protein): (Nematoda Life Stage, in situ reporter) PMID:33184226
- glb-5 (Globin domain-containing protein): (Nematoda Life Stage, in situ reporter) PMID:19285466
- ins-1 (Insulin-like peptide INSL5): (Nematoda Life Stage, in situ reporter) PMID:17079685
- inx-19 (Innexin-19): (Nematoda Life Stage, in situ reporter) PMID:17512411; (Nematoda Life Stage, in situ reporter) PMID:23093425
- lgc-41 (Ligand-Gated ion Channel): (Nematoda Life Stage, in situ reporter) PMID:36413500
- lgc-56 (Ligand-Gated ion Channel;Ligand-gated ion channel 50): (Nematoda Life Stage, in situ reporter) PMID:34388373
- lim-7 (LIM/homeobox protein lim-7): (L4 larva Ce, in situ reporter) PMID:32814896
- lin-41 (Protein lin-41): (Nematoda Life Stage, expression assay) PMID:35622497
- mapk-15 (Mitogen-activated protein kinase 15): (Nematoda Life Stage, in situ reporter) PMID:28745435
- mgl-3 (G-protein coupled receptors family 3 profile domain-containing protein): (Nematoda Life Stage, in situ reporter) PMID:33378642; (Nematoda Life Stage, in situ reporter) PMID:18680713
- mir-791 (miscRNA): (larva Ce, in situ reporter) PMID:27688400; (adult Ce, in situ reporter) PMID:27688400; 1 more
- mom-4 (Mitogen-activated protein kinase kinase kinase mom-4): (Nematoda Life Stage, in situ reporter) PMID:26279230
- ncs-1 (Neuronal calcium sensor 1): (Nematoda Life Stage, in situ reporter) PMID:28143932; (Nematoda Life Stage, in situ reporter) PMID:11343658
- ncx-5 (Sodium/calcium exchanger membrane region domain-containing protein): (Nematoda Life Stage, in situ reporter) PMID:23893482
- nhr-6 (Nuclear hormone receptor family member nhr-6): (Nematoda Life Stage, in situ reporter) PMID:33184226
- nhr-83 (pseudo): (Nematoda Life Stage, in situ reporter) PMID:10545240
- nlp-3 (Neuropeptide-Like Protein): (Nematoda Life Stage, in situ reporter) PMID:11717458; (Nematoda Life Stage, in situ reporter) PMID:30677018
- nlp-58 (Neuropeptide-Like Protein): (Nematoda Life Stage, in situ reporter) PMID:33945998
- oig-8 (Ig-like domain-containing protein): (Nematoda Life Stage, in situ reporter) PMID:28578929
- olrn-1 (G_PROTEIN_RECEP_F1_2 domain-containing protein): (Nematoda Life Stage, in situ reporter) PMID:17986337
- osm-9 (Ion transport domain-containing protein): (Nematoda Life Stage, in situ reporter) PMID:33378642
- pdl-1 (Phosphodiesterase delta-like protein): (Nematoda Life Stage, in situ reporter) PMID:25505325
- pef-1 (Serine/threonine-protein phosphatase with EF-hands pef-1): (Nematoda Life Stage, in situ reporter) PMID:11312268
- pitp-1 (DDHD domain-containing protein): (Nematoda Life Stage, in situ reporter) PMID:33368638
- plc-1 (1-phosphatidylinositol 4,5-bisphosphate phosphodiesterase epsilon-1;Phosphoinositide phospholipase C): (Nematoda Life Stage, in situ reporter) PMID:23887678
- pmk-3 (Mitogen-activated protein kinase pmk-3;mitogen-activated protein kinase): (Nematoda Life Stage, in situ reporter) PMID:26279230
- rdl-1 (Rentinal Degeneration 3-Like): (Nematoda Life Stage, in situ reporter) PMID:29282322
- sra-25 (Serpentine receptor class alpha-25): (Nematoda Life Stage, in situ reporter) PMID:29293491
- src-1 (Tyrosine protein-kinase src-1): (Nematoda Life Stage, in situ reporter) PMID:12527374
- srd-4 (G protein-coupled receptor): (Nematoda Life Stage, in situ reporter) PMID:29293491
- srh-7 (Serpentine Receptor, class H): (Nematoda Life Stage, in situ reporter) PMID:29293491
- srj-24 (Serpentine Receptor, class J): (Nematoda Life Stage, in situ reporter) PMID:29293491; (Nematoda Life Stage, in situ reporter) PMID:33378642
- srm-4 (Serpentine Receptor, class M): (Nematoda Life Stage, in situ reporter) PMID:29293491
- srsx-30 (G-protein coupled receptors family 1 profile domain-containing protein): (Nematoda Life Stage, in situ reporter) PMID:29293491
- srv-32 (G-protein coupled receptors family 1 profile domain-containing protein): (Nematoda Life Stage, in situ reporter) PMID:33378642; (Nematoda Life Stage, in situ reporter) PMID:29293491
- str-233 (Seven TM Receptor): (Nematoda Life Stage, in situ reporter) PMID:29293491
- tax-2 (Cyclic nucleotide-binding domain-containing protein): (Nematoda Life Stage, in situ reporter) PMID:8893026; (Nematoda Life Stage, in situ reporter) PMID:33378642
- tax-4 (Cyclic nucleotide-gated channel): (Nematoda Life Stage, in situ reporter) PMID:8893027
- tol-1 (TIR domain-containing protein): (Nematoda Life Stage, in situ reporter) PMID:33378642; (Nematoda Life Stage, in situ reporter) PMID:26279230
- trp-1 (Transient receptor ion channel domain-containing protein;Transient-receptor-potential-like protein): (Nematoda Life Stage, in situ reporter) PMID:9334401
- tyra-3 (G-protein coupled receptors family 1 profile domain-containing protein): (Nematoda Life Stage, in situ reporter) PMID:21412235
- vab-3 (Paired box protein 6 homolog): (L4 larva Ce, in situ reporter) PMID:32814896; (Nematoda Life Stage, in situ reporter) PMID:30890567
- Y55D5A.1 (Mediator complex subunit 8): (Nematoda Life Stage, in situ reporter) PMID:15693946
- zig-4 (Zwei Ig domain protein zig-4): (Nematoda Life Stage, in situ reporter) PMID:11809975

Identifier: WBbt:0003824
Parent terms: is a head neuron; is a BAG; is a embryonic cell; part of anterior ganglion (post)
